delta-8-tetrahydrocannabinol
Homo sapiens, DSigDB

Evidence: PubChem bioassay activity

Targets (1):
- GMNN (geminin DNA replication inhibitor): Potency 7.4993 uM
